Organism: Homo sapiens
Source: ChEA3 tissue library, lymphatic
Content: genes co-expressed with the factor in samples of this tissue

Co-expressed genes (300):
ZNF556, RP11-331G2.6, IHO1, ZNF665, SLC29A4, KLHL33, MPLKIP, FMC1, SAG, CA14, CTB-134H23.3, AC073065.3, RP11-15G8.1, TSLIG3C, TMEM266, RP4-701O16.5, LRRFIP1P1, RNFT2, AC083899.1, P2RX5-TAX1BP3, LIN28A, CRX, ZNF793, RSBN1L, KLB,
SLC35E3, TSPAN10, ENSAP1, SLC52A1, TMEM236, RAD9A, DISP2, IGHVII-30-43, BCL11A, ZNF554, NANOG, RP11-1348G14.1, ZNF844, ADGRD2, PEX26, RP11-229P13.2, SNX22, ATG10, ZNF843, TRIM72, CNDP1, ABHD1, NACA4P, XXBAC-BCX105G6.12, TERB1,
ARSG, AP4S1, RMND5B, HERC2P8, LRRC57, ZBTB8B, AC110926.4, MMACHC, RP1-3E10.2, TVP23A, RP11-820K3.3, HLA-V, HERC2P5, ATP1A4, AL354828.1, RP11-208P4.1, MTCO1P25, ZNF90, ZNF713, SH2D3A, FCAR, RP5-994D16.11, ELOCP33, RP11-542E6.3, C12orf43,
RILPL1, KLF15, DEGS2, CFAP74, TCTN1, GFRAL, RP11-1099M24.7, CCDC122, CHRNA7, FUT1, RP1-182O16.1, HMGB1P12, KCNJ14, C2orf81, HMGB1P39, NPM1P8, ZNF791, RP5-837J1.1, ARMC10, RP11-344H11.5, ACTG1P9, DSE, RPL21P122, BNIP3P37, RP1-102G20.2,
RP11-820K3.2, PTMAP2, MTND2P12, RBM22P2, BLOC1S3, RPS15AP25, RPL21P75, BCAS4, CARM1LP, RP11-566K19.12, CTD-2550O8.5, MSNP1, ZNF321P, PGBD4, RP3-476K8.4, RPL21P135, FSCN3, RPLP1P11, RP11-503N18.5, HSP90AB6P, CREG2, RP11-270M14.1, PCMTD1P2, COX6B2, TMEM192,
TCF23, SEPTIN7P7, HYPK, AC012454.4, ZNF483, CFAP97D1, GOLGA6L1, RP3-340H11.2, RP5-961K14.2, CLCN3P1, YWHAQP7, RP11-339B9.1, TCEA1P3, SERBP1P3, CYP3A43, HMGB1P21, H3-5, POU5F1B, CTC-539A10.7, ZC3H8, GOSR1, GEMIN6, MPIG6B, MGC2752, BCL2L15,
RPL36A-HNRNPH2, ZNF8, RP11-691N7.6, NUGGC, HNRNPKP3, RP11-809N15.3, CATSPERG, RPL34, CTC-661I16.2, RP1-34L19.1, MPV17L, RIOK3P1, WNT2B, RPL10P1, DDX50P1, CYP4V2, RP11-666O2.5, CMB9-22P13.1, RP11-543E8.2, RP11-346I3.2, RP11-209M4.1, RPL39L, RPS23P7, ZNF570, ZFAND6P1,
RP11-473P24.2, CDHR4, HVCN1, RP3-510O8.3, CYP1A2, HSPD1P1, RP11-265D20.1, AC108039.1, OLA1P2, RP11-42O15.2, LRTOMT, C2orf80, CTC-260F20.3, OPRD1, ZNF397, AC016712.1, IAPP, ZNF99, UBE2HP1, RP11-512F24.1, IL5RA, HMGB3P11, CTD-2014N11.1, HSPD1P8, STMND1,
AIMP1P1, AGPS-DT, THAP12P2, RP3-339A18.3, FRG2, DAND5, PIN4P1, RPL32P1, SWSAP1, NOS1, PDE11A, SEC14L6, PABPC3, ERV3-1, BCL2L14, COX17, UBBP3, ZFP14, RP4-570O12.2, RP11-444B24.2, PRICKLE4, OR1X1P, RP4-775C13.1, RP11-791G16.2, RP5-836E8.1,
L2HGDH, ZDHHC24, TARDBPP1, RP11-777B9.4, PTGES3L, BSND, HSD17B13, RPS6P20, RP11-12J10.3, PPP1R2P5, TRMT9B, RPS19, MICOS10-NBL1, MTATP6P14, CFAP107, SYCP3, AC019109.1, RP11-123M21.2, METTL21A, PMCHL1, RP11-390M11.1, RPL7P54, AC092638.2, NEK5, AC010886.2,
CACNG2, RPL17P40, GDPGP1, PIP4P1, ATAD3C, RP3-417G15.1, ZNF583, NRL, TTC19, FRRS1L, DCAF13P2, MTFMT, RPS4XP20, AC005363.9, ALKBH4, NUCKS1P1, NPAP1P3, DNAAF6, PRR27, RP11-864N7.2, FRMPD1, SPINK9, AP000619.6, CTC-559E9.2, RP11-266L9.1,
RP11-153I24.5, PIPSL, SLC36A3, LDHBP1, LIPT1, LRAT, C2CD3, AL928654.7, CNNM2, MOG, SLC25A21, RP13-93L13.2, ODAPH, HMGB3P7, AC004386.4, OARD1, CHCHD3P1, FAM110D, RP11-54D18.2, PPP1R42, SNX6P1, AC004019.10, TMCO5B, ZBTB8A, RP11-359H3.1

Transcription factor: GTF2IRD2 (GTF2I repeat domain containing 2)
